# embryonic epithelial tube formation

Organism: Mus musculus
Source: Gene Ontology annotations
Aspect: biological process
Evidence codes: IDA direct assay; IGI genetic interaction

The morphogenesis of an embryonic epithelium into a tube-shaped structure.

Genes annotated directly (3):
- Ret (ret proto-oncogene): acts upstream of or within, IGI with Shank3 PMID:15569713; IDA PMID:15569713
- Shank3 (SH3 and multiple ankyrin repeat domains 3): acts upstream of or within, IGI with Ret PMID:15569713
- Wnt4 (WNT family member 4): acts upstream of or within, IDA (results in formation of medullary renal tubule) PMID:16546160

Further genes annotated to more specific terms (152):
Arhgap35, Glmn, Cfl1, Plxnb2, Lhx2, Shh, Map3k7, Hif1a, Grhl3, Shroom3, Kdm2b, Stk3, Ift52, Traf6, Adm, Med12, Pax8, Ift172, Cdk20, Celsr1, Sfrp2, Six1, Hnf1b, Ipmk, Setd2,
Rala, Ptch1, Zeb2, Nodal, Stk4, Grem1, Spint1, Sall1, Bmp7, Osr1, Nckap1, Hand1, Ift57, Ift122, Ift38, Gdf7, Wnt9b, Rab23, Wdr83, Pax2, Mir217, Deaf1, Abl2, Tmed2, Hectd1,
Arid1a, Sox8, Fuz, Mir216b, Brpf1, Nog, Lias, Fzd6, Sall4, Prickle1, Casp8, Tctn1, Phactr4, Sema4c, Gata3, Spint2, Alx1, Tgif1, Tfap2a, Rgma, Mks1, Lmo4, Pax3, Sdc4, Vangl2,
Tgfb2, Kat2a, Wnt5a, Smarca5, Tgfb1, Dlc1, Ski, Sfrp1, Sufu, Ptk7, Specc1l, Cited2, Irx3, Mir216a, Enah, T, Vasp, Slc39a12, Casp3, Abl1, Bcl10, Tead2, Bmp4, Ovol2, Kdm6a,
Kdm2a, Lrp6, Tulp3, Grhl2, Opa1, Prkacb, Tsc2, Nup50, Fzd3, Twist1, Mthfd1l, Cecr2, Kif20b, Cc2d2a, Trim71, Prkaca, Luzp1, Irx1, Sox9, Gdnf, Coq7, Smarca1, Mib1, Zic5, Irx2,
Rock2, Wnt6, Scrib, Folr1, Tsc1, Rps7, Bbs4, St14, Mthfr, Zic2, Ctnnb1, Stil, Hs2st1, Cthrc1, Rarg, Dvl2, Rara, Apaf1, Hes5, Bmp5, Gatad2a, Pfn1, Mthfd1, Brd2, Cobl,
Lrp2, Sec24b

Identifier: GO:0001838
Parent terms: is a epithelial tube formation; part of morphogenesis of embryonic epithelium
Child terms with annotated genes: neural tube formation (131); embryonic heart tube formation (1); primary neural tube formation (117); nephron tubule formation (22)
